cell adhesion involved in biofilm formation
Candida tropicalis MYA-3404, Gene Ontology annotations

The attachment of a cell to a solid substrate, via cell adhesion molecules, contributing to the formation of a biofilm.

Identifier: GO:0043708
Parent terms: is a cell-substrate adhesion; part of submerged biofilm formation
Child terms with annotated genes: cell adhesion involved in single-species biofilm formation (15); cell adhesion involved in multi-species biofilm formation (7)
Aspect: biological process
Evidence codes: IEA electronic annotation

Genes annotated directly: acts upstream of or within, IEA (5):
CTRG_00478 HAP2 HAP31 HAP5 SFP1

Further genes annotated to more specific terms (19):
ACE2, ADA2, AHR1, ALS6, CTRG_01910, CTRG_02229, CUP5, CYR1, DSE1, MNT1, MNT2, MP65, PDE2, PGA1, RAS1, RBT5, TPK2, VMA11, VMA4
